Organism: Rattus norvegicus
Source: Rat Genome Database, Mammalian Phenotype annotations

Genes whose perturbation gives this phenotype (1):
- Ahr (aryl hydrocarbon receptor): PMID:23859880

Phenotype: increased basophil cell number
higher than average number of basophils as measured by the percent of the total number of leukocytes
Identifier: MP:0002606
Synonyms: high basophil count; increased basophil count; increased basophil number
Parent terms: is a increased granulocyte number; is a abnormal basophil cell number
